Compounds and their targets, DGIdb
Organism: Homo sapiens

PMID25656651-Compound-25: ABL1 (TTD)
PMID25656651-Compound-26b: ABL1 (TTD)
PMID25656651-Compound-28b: ABL1 (TTD)
PMID25656651-Compound-29b: ABL1 (TTD)
PMID25656651-Compound-36b: ABL1 (TTD)
PMID25656651-Compound-37b: ABL1 (TTD)
PMID25656651-Compound-42: ABL1 (TTD)
PMID25656651-Compound-46: ABL1 (TTD)
PMID25656651-Compound-5: ABL1 (TTD)
Adaphostin: ABL1 (TTD)
NPB-001-056: ABL1 (TTD)
Indol-5-ol derivative 1: ABL1 (TTD)
PMID25656651-Compound-15a: ABL1 (TTD)
PMID25656651-Compound-18: ABL1 (TTD)
PMID25656651-Compound-19a: ABL1 (TTD)
PMID25656651-Compound-20b: ABL1 (TTD)
PMID25656651-Compound-26c: ABL1 (TTD)
PMID25656651-Compound-28a: ABL1 (TTD)
PMID25656651-Compound-34a: ABL1 (TTD)
PMID25656651-Compound-34b: ABL1 (TTD)
PMID25656651-Compound-36a: ABL1 (TTD)
PMID25656651-Compound-36c: ABL1 (TTD)
PMID25656651-Compound-37a: ABL1 (TTD)
PMID25656651-Compound-38: ABL1 (TTD)
Pyridoindole derivative 3: ABL1 (TTD)
PMID25656651-Compound-21a: ABL1 (TTD); PDGFRB (TTD); KIT (TTD)
PMID25656651-Compound-21b: ABL1 (TTD); PDGFRB (TTD); KIT (TTD)
Deuterated 3-cyanoquinoline derivative 1: ABL1 (TTD); SRC (TTD)
ASCIMINIB: ABL1 (inhibitor, modulator; CIViC, ChEMBL, GuideToPharmacology, JAX-CKB, OncoKB, PharmGKB, TTD); BCR (PharmGKB)
ASCIMINIB HYDROCHLORIDE: ABL1 (inhibitor; ChEMBL); BCR (inhibitor; ChEMBL)
AZD-0424: ABL1 (inhibitor; ChEMBL); SRC (inhibitor; ChEMBL)
RADOTINIB: ABL1 (inhibitor; ChEMBL, TTD); BCR (inhibitor; ChEMBL)
FLUMATINIB: ABL1 (inhibitor; ChEMBL, TTD); KIT (JAX-CKB)
SIAIS178: ABL1 (inhibitor; GuideToPharmacology)
GNF-5: ABL1 (inhibitor; GuideToPharmacology)
PD173955: ABL1 (inhibitor; GuideToPharmacology)
VAMOTINIB: ABL1 (inhibitor; GuideToPharmacology)
BO1: ABL1 (inhibitor; GuideToPharmacology)
COMPOUND 33A [PMID: 35944901]: ABL1 (inhibitor; GuideToPharmacology)
COMPOUND 24 [PMID: 23441572]: ABL1 (inhibitor; GuideToPharmacology); ABL2 (inhibitor; GuideToPharmacology)
